Pan-endothelial cell, Embryo
Mus musculus, CellMarker 2.0

Papers: High-Spatial-Resolution Multi-Omics Sequencing via Deterministic Barcoding in Tissue. Cell 2020 (PMID 33188776) | Multipotent progenitors and hematopoietic stem cells arise independently from hemogenic endothelium in the mouse embryo. Cell reports 2021 (PMID 34525376)
Tissue: Embryo
Condition: normal

Marker genes (5):
- Cdh5 (cadherin 5): experiment (PMID 34525376)
- Cxcr4 (C-X-C motif chemokine receptor 4): experiment (PMID 34525376)
- MECA-32: experiment (PMID 33188776)
- PECA: experiment (PMID 33188776)
- Procr (protein C receptor, endothelial): experiment (PMID 34525376)
